# HP_UNUSUAL_INFECTION_BY_ANATOMICAL_SITE

Organism: Homo sapiens
Source: MSigDB 2026.2.Hs, Human Phenotype Ontology

Unusual infection by anatomical site. An unusual infection classified by the affected body part. []

Members (787):
AASS, ABCA3, ABCB11, ABCB4, ABCD3, ACADVL, ACP5, ACTA1, ACTC1, ACVRL1, ADA, ADA2, ADAM17, ADAT3, ADNP, AFF4, AGXT, AICDA, AIRE, ALDH18A1, ALDH3A2, ALDOA, ALG12, ALG5, ALG9,
ALMS1, AMN, AMOTL1, AP3B1, APC, APRT, ARID1A, ARID1B, ARID2, ARL3, ARPC1B, ARSA, ARSB, ASAH1, ATM, ATP6V0A1, ATP6V1B1, ATP6V1B2, ATP7A, ATP8B1, ATR, ATRX, ATXN7L3, AXIN1, B3GALT6,
B4GALT7, BAZ1B, BCL10, BCL2, BCL6, BCR, BICC1, BLM, BLNK, BLOC1S6, BNC2, BORCS5, BRAF, BRCA1, BRCA2, BRIP1, BRWD1, BTD, BTK, BUD23, C1GALT1C1, C1QC, C1R, C1S, C3,
C4A, C8A, C8B, CACNA1C, CALR, CARD11, CARD9, CARMIL2, CASP10, CASP8, CAT, CAVIN1, CCDC39, CCDC40, CCNO, CCR1, CD19, CD247, CD27, CD274, CD28, CD3D, CD3E, CD3G, CD4,
CD40LG, CD79A, CD79B, CDC42BPB, CDH23, CDON, CEACAM3, CEACAM6, CEBPE, CFAP221, CFAP298, CFAP300, CFAP410, CFAP45, CFAP52, CFAP54, CFAP74, CFB, CFI, CFTR, CHD7, CHRM3, CHRNA3, CHST14, CIB1,
CIITA, CILK1, CISD2, CITED2, CLCA4, CLDN16, CLDN19, CLEC7A, CLIP2, CLPB, CLTRN, CLXN, CMPK2, COG4, COL11A2, COL3A1, COL4A5, COL4A6, COL5A1, COL5A2, COL6A1, COL7A1, COPZ1, CORIN, CORO1A,
CR2, CREBBP, CRIPTO, CRKL, CRLF1, CSF2RA, CSF2RB, CSPP1, CTLA4, CTNNB1, CTSA, CTSC, CXCR2, CXCR4, CYBA, CYBB, CYBC1, DAW1, DBR1, DCLRE1C, DCTN4, DDR2, DISP1, DLL1, DNAAF1,
DNAAF11, DNAAF19, DNAAF2, DNAAF3, DNAAF4, DNAAF5, DNAAF6, DNAH1, DNAH11, DNAH5, DNAH7, DNAH9, DNAI1, DNAI2, DNAJB11, DNAJB13, DNAJC21, DNAJC30, DNAL1, DNASE1L3, DNM1L, DNMT3B, DOCK11, DOCK2, DOCK8,
DOT1L, DPF2, DPP9, DRC1, DRC2, DRC4, DSE, DSG1, DST, DYRK1A, DZIP1L, EDNRA, EFEMP2, EFL1, EGFR, EHMT1, EIF4H, ELANE, ELFN1, ELN, ELOVL4, EN1, ENG, EP300, EPG5,
EPHB4, EPM2A, ERAP1, ERCC4, ERCC6, EXT1, EXTL3, F5, FAAP100, FANCA, FANCB, FANCC, FANCD2, FANCE, FANCF, FANCG, FANCI, FANCL, FANCM, FARSB, FAS, FASLG, FASTKD5, FBLN5, FBXO22,
FBXW7, FCGR2A, FCGR3A, FCGR3B, FCHO1, FDXR, FEM1B, FERMT1, FERMT3, FGF8, FGFR1, FGFR3, FIG4, FKBP6, FLT1, FLT3LG, FLVCR1, FMO3, FMR1, FOCAD, FOXC2, FOXH1, FOXJ1, FOXN1, FOXP1,
FOXP3, G6PC3, GALNS, GANAB, GAS1, GAS2L2, GATA1, GATA4, GATA6, GBA1, GCLC, GFI1, GINS1, GIPC1, GJB2, GJB6, GJC2, GLB1, GLI2, GNPTAB, GPI, GRHL3, GRHPR, GSTM3, GTF2I,
GTF2IRD1, GTF2IRD2, GUSB, HACD1, HFE, HK1, HLA-B, HLA-DPA1, HLA-DPB1, HLA-DQA1, HLA-DQB1, HLA-DRB1, HMOX1, HOXA13, HPGD, HPS6, HPSE2, HSPA9, HYDIN, HYOU1, ICOS, ICOSLG, IDH1, IDS, IFIH1,
IFNGR1, IFT140, IFT54, IGBP1, IGF2R, IGHG2, IGHM, IGKC, IGLL1, IGSF3, IKBKB, IKBKG, IKZF2, IL10, IL10RA, IL10RB, IL12A, IL12A-AS1, IL12RB1, IL17F, IL17RA, IL17RC, IL21R, IL23R, IL27RA,
IL2RA, IL2RB, IL2RG, IL6, IL6R, IL6ST, IL7, IL7R, INPP4A, IRAK4, IRF1, IRF2BP2, IRF3, IRF4, IRF5, IRF8, IRF9, ISL1, ITGA6, ITGA7, ITGAV, ITGB2, ITGB4, ITPR3, IVNS1ABP,
JAK2, JAK3, JAM2, KANSL1, KAT5, KAT6A, KCNJ6, KCNN4, KCTD1, KDM6A, KDM6B, KIAA0586, KLRC4, KMT2D, KNSTRN, KPTN, KRT1, KRT14, KRT5, KRT6A, L2HGDH, LAMA3, LAMB3, LAMC2, LAT,
LBR, LCK, LCP2, LEP, LIG4, LIMK1, LMNB1, LONP1, LRBA, LRIF1, LRIG2, LRP12, LRRC56, LRRC8A, LRRC8C, LTBP1, LTBP3, LTBP4, LYST, MAD2L2, MAGT1, MALT1, MAN2B1, MAN2B2, MAP3K14,
MAP3K20, MAPK1, MARS2, MASP2, MAU2, MBL2, MBTPS1, MBTPS2, MC2R, MCCC1, MCIDAS, MDGA2, MDM4, MECP2, MED12, MED25, MEFV, MEGF10, MET, METTL27, MGP, MID1, MIF, MINPP1, MLXIPL,
MMEL1, MMP1, MNX1, MOCS3, MRAP, MRTFA, MSN, MTHFD1, MTM1, MVK, MYD88, MYH6, MYL2, MYL9, MYO1H, MYORG, NAA60, NADK2, NAE1, NBN, NCF1, NCF2, NCF4, NCKAP1L, NDC1,
NDE1, NDUFA6, NEK10, NEK8, NF1, NFE2L2, NFIX, NFKB1, NFKB2, NFKBIA, NHEJ1, NHLRC1, NIPBL, NKX2-1, NKX2-5, NLRC4, NLRP12, NLRP3, NME5, NME8, NNT, NOD2, NODAL, NOS1, NOTCH2NLC,
NOTCH3, NR1H4, NR3C1, NTRK1, NUDCD3, NUTM2B-AS1, OCRL, ODAD1, ODAD2, ODAD3, ODAD4, OFD1, ORAI1, ORC6, OTULIN, P4HA2, PAFAH1B1, PALB2, PAN2, PANK2, PDGFB, PDGFRB, PDGFRL, PDHA1, PEPD,
PEX1, PGM3, PIGA, PIGN, PIK3CA, PIK3CD, PIK3CG, PIK3R1, PKD1, PKD2, PKHD1, PKLR, PKP1, PLA2G6, PLCG2, PLCH1, PLD4, PLEC, PLEKHM1, PLG, PLOD1, PMM2, PNP, PNPLA2, POLA1,
POLD1, POLR3A, POLR3GL, POT1, POU2AF1, PPFIA3, PRDM12, PRF1, PRIM1, PRKCD, PRKDC, PRMT7, PRTN3, PSAP, PSEN1, PSENEN, PSMB10, PSMB4, PSMB8, PSMB9, PTCD3, PTCH1, PTCRA, PTPN22, PURA,
RAB32, RAC1, RAC2, RAD21, RAD51, RAD51C, RAG1, RAG2, RANBP2, RBSN, REL, RELB, RFC2, RFC4, RFWD3, RFX5, RFX7, RFXANK, RFXAP, RILPL1, RIN2, RMRP, RNF125, RNF168, RNU2-2,
RNU4-2, RNU4ATAC, RNU6ATAC, RNU7-1, RORC, RPGR, RRP12, RSPH1, RSPH3, RSPH4A, RSPH9, RTN2, RUNX2, RYR1, SAMD9, SASH3, SATB1, SBDS, SCNN1A, SCNN1B, SCNN1G, SDCCAG8, SDHD, SDR9C7, SEC61A1,
SELENON, SERPINA1, SERPINH1, SETBP1, SFTPB, SFTPC, SGCG, SGSM3, SH2D1A, SH3KBP1, SHH, SIAH1, SIX3, SKOR2, SLC11A1, SLC20A2, SLC25A24, SLC26A9, SLC29A3, SLC34A2, SLC35A1, SLC35C1, SLC37A4, SLC3A1, SLC46A1,
SLC5A2, SLC6A14, SLC6A19, SLC7A9, SLC9A3, SLX4, SMARCA2, SMARCA4, SMARCB1, SMARCC2, SMARCD1, SMARCD2, SMARCE1, SMC1A, SMPD1, SNAP29, SNORA31, SOX11, SOX17, SOX4, SP110, SPAG1, SPEF2, SPI1, SPIB,
SPINK5, SREBF1, SRP19, STAG2, STAR, STAT1, STAT3, STAT4, STAT5B, STAT6, STIL, STIM1, STK36, STK4, STOX1, STX11, STX1A, STXBP2, SYK, TAF1, TAFAZZIN, TAP1, TAP2, TBC1D24, TBC1D32,
TBCD, TBK1, TBL2, TBX1, TBX20, TCF3, TCIRG1, TFE3, TFG, TFRC, TGFB1, TGIF1, THOC6, TICAM1, TIMM8A, TLL1, TLR3, TLR4, TLR8, TM2D3, TMC6, TMC8, TMCO1, TMEM270, TMEM63B,
TMEM70, TNFRSF11A, TNFRSF13B, TNFRSF13C, TNFRSF1A, TNFRSF9, TNFSF15, TNPO3, TNXB, TONSL, TOP2B, TP53, TP63, TPI1, TPM2, TPM3, TRAC, TRAF3, TRAF3IP2, TRAIP, TREX1, TRPS1, TTC12, TXNRD2, UBAC2,
UBAP2L, UBB, UBE2A, UBE2T, UNC119, UNC13A, UNC13D, UNC93B1, UROD, UROS, USB1, USP18, USP26, USP48, USP8, VANGL1, VPS33A, VPS37D, WAS, WASF1, WDR1, WDR19, WDR35, WDR83OS, WFDC2,
WFS1, XIAP, XPR1, XRCC2, ZAP70, ZBTB24, ZBTB7A, ZIC2, ZMYND10, ZNF341, ZNF699, ZNFX1

Exact source: HP:0032158
